# phosphatidylinositol-4,5-bisphosphate phospholipase C activity

Organism: Schizosaccharomyces pombe
Source: Gene Ontology annotations
Aspect: molecular function
Evidence codes: IBA biological aspect of ancestor; IEA electronic annotation; IGI genetic interaction

Catalysis of the reaction: a 1,2-diacyl-sn-glycero-3-phospho-(1D-myo-inositol-4,5-bisphosphate) + H2O = 1D-myo-inositol 1,4,5-trisphosphate + a 1,2-diacyl-sn-glycerol + H+.

Genes annotated directly (1):
- plc1 (phosphoinositide phospholipase C Plc1): enables, IGI with SGD:S000006189 PMID:7732727; IEA; IBA

Identifier: GO:0004435
Synonyms: 1-phosphatidylinositol-4,5-bisphosphate phosphodiesterase activity; phosphatidylinositol-4,5-bisphosphate phospholipase C-type activity
Parent terms: is a C-type glycerophospholipase activity
